Organism: Rattus norvegicus
Source: miEAA, miRWalk GO mature

microRNAs (1):
- rno-let-7d-5p

microRNA set: GO0042423 catecholamine biosynthetic process
